Organism: Arabidopsis thaliana
Source: Gene Ontology annotations
Aspect: biological process
Evidence codes: IMP mutant phenotype

Genes annotated directly (1):
- ARAD2 (Exostosin family protein): acts upstream of or within, IMP PMID:22270560

GO term: arabinan biosynthetic process
The chemical reactions and pathways resulting in the formation of arabinan, a polysaccharide composed of arabinose residues.
Identifier: GO:0035884
Parent terms: is a polysaccharide biosynthetic process; is a arabinan metabolic process
